Organism: Canis lupus familiaris
Source: Gene Ontology annotations
Aspect: biological process
Evidence codes: IEA electronic annotation

Genes annotated directly: involved in, IEA (4):
- STRA6 (signaling receptor and transporter of retinol STRA6)
- NRXN2 (neurexin 2)
- HTT (huntingtin)
- CNTNAP2 (contactin associated protein 2)

GO term: vocal learning
A behavioral process whose outcome is a relatively long-lasting behavioral change whereby an organism modifies innate vocalizations to imitate sounds produced by others.
Identifier: GO:0042297
Parent terms: is a auditory behavior; is a imitative learning; is a learned vocalization behavior or vocal learning
